pulmonary valve development
Gallus gallus, Gene Ontology annotations

The progression of the pulmonary valve over time, from its formation to the mature structure.

Identifier: GO:0003177
Parent terms: is a semi-lunar valve development
Child terms with annotated genes: pulmonary valve morphogenesis (14)
Aspect: biological process
Evidence codes: IEA electronic annotation

Genes annotated directly (2):
- BMPR2 (bone morphogenetic protein receptor type 2): involved in, IEA
- RBPJ (recombination signal binding protein for immunoglobulin kappa J region): involved in, IEA

Further genes annotated to more specific terms (14):
ADAMTS19, SMAD6, ADAMTS5, NOS3, BMP4, HEYL, TGFB2, NOTCH1, STRA6, SLIT2, JAG1, TBX20, GJA5, NOTCH2
